Organism: Drosophila melanogaster
Source: TFLink, small- and large-scale evidence

Targets (74):
- Prosbeta7 (Proteasome beta7 subunit)
- beat-Ia-RA
- CG6928 (uncharacterized protein)
- Ptpmeg2 (Protein tyrosine phosphatase Meg2)
- ND-B22 (NADH dehydrogenase (ubiquinone) B22 subunit)
- Shc (SHC-adaptor protein)
- ReepB (Receptor expression enhancing protein B)
- vib (vibrator)
- ND-B15 (NADH dehydrogenase (ubiquinone) B15 subunit)
- RpS21 (Ribosomal protein S21)
- Rrp6 (Rrp6)
- Phs (Phaser)
- Pop2 (Pop2)
- Ca-alpha1D (Ca[2+]-channel protein alpha[[1]] subunit D)
- CG12159-RA
- CG12159 (uncharacterized protein)
- CG3104 (uncharacterized protein)
- CG42832 (uncharacterized protein)
- Creld (Cysteine rich with EGF like domains)
- Bx (Beadex)
- grau (grauzone)
- Gclc (Glutamate-cysteine ligase catalytic subunit)
- Ubr3 (Ubr3 ubiquitin ligase)
- CG10151 (uncharacterized protein)
- ewg (erect wing)
- sgl (sugarless)
- ldbr (lariat debranching enzyme)
- unc (uncoordinated)
- Oatp30B (Organic anion transporting polypeptide 30B)
- CG43799 (uncharacterized protein)
- hep (hemipterous)
- l(2)gl (lethal (2) giant larvae)
- Tom40 (Translocase of outer membrane 40)
- CG31195 (uncharacterized protein)
- Sox102F (Sox102F)
- CG3641
- Paris (Parkin Interacting Substrate)
- Vha55 (Vacuolar H[+]-ATPase 55kD subunit)
- Cdk4 (Cyclin-dependent kinase 4)
- CG3777 (uncharacterized protein)
- CG10854
- CG15443 (uncharacterized protein)
- CG1840 (uncharacterized protein)
- Nrg (Neuroglian)
- CG5921 (uncharacterized protein)
- CG34345 (uncharacterized protein)
- Klp98A (Kinesin-like protein at 98A)
- Oatp30B-RC
- stum (stumble)
- CG32263-RA
- Actbeta (Activin-beta)
- beat-Ia (beaten path Ia)
- CG31122 (uncharacterized protein)
- ORF1
- CG1575 (uncharacterized protein)
- ena (enabled)
- PIG-B (Phosphatidylinositol glycan anchor biosynthesis class B)
- CG7101 (uncharacterized protein)
- Rrp6-RB
- Cul1 (Cullin 1)
- CkIIalpha-i3 (CKII-alpha subunit interactor-3)
- Hsp83 (Heat shock protein 83)
- CG9346 (uncharacterized protein)
- BBIP1 (BBSome interacting protein 1)
- CG10151-RD
- Snx3 (Sorting nexin 3)
- CG14965 (uncharacterized protein)
- CG9356 (uncharacterized protein)
- CG15445 (uncharacterized protein)
- scny (scrawny)
- Rbp9 (RNA-binding protein 9)
- lic (licorne)
- pan (pangolin)
- Duba (Deubiquitinating enzyme A)

Transcription factor: stwl (stonewall)
